Organism: Homo sapiens
Source: Harmonizome dataset TargetScan Predicted Nonconserved microRNA Targets
Set type: microRNA
Association: target gene-microRNA associations predicted using nonconserved miRNA seed sequences
Measurement: association by computational motif search

Genes (229):
GPATCH2L, FAM193A, B3GALNT1, ZFYVE21, AUNIP, ANKS1B, STN1, TEX56P, FGL1, SLF2, SLC3A1, CPA4, MCPH1, FBXO33, ADK, THUMPD2, LGI2, ATG12, RGS13, OR2L2, TDRD1, OTX1, KLB, MAGEH1, NPR3,
PHGDH, CCND2, RBM46, SHCBP1, ZNF324, RBM45, THRB, CD177, INPP5A, UTP15, HDAC9, SYN3, ARHGEF10, OSBPL8, RNF6, RBM4B, SPMIP4, NHLRC2, TMEM232, ZNF415, PSME1, ENTPD4, FRMD6, FAM20C, B3GAT2,
BOC, TRIM5, DDX3Y, MEGF10, RAG1, TEX29, MYO1H, ANGPTL7, AARS2, ZNF547, MAK, CLK1, TFEC, UVSSA, ZNF800, RFC1, ALB, GLG1, PARP6, KHK, SRPK1, ATM, HEATR1, SLC7A14, CCDC80,
PTPRO, RASSF1, CDRT15L2, FBXL17, DDHD2, KICS2, MORC3, HTR1F, CCDC25, ZNF782, GFM1, ARL14EP, ARHGAP45, TMEM185A, E2F6, BCAT1, PABPC5, LAMTOR3, CROCC, EPHA3, TRIB3, EXOC5, RIBC1, RNF145, RASGRF2,
PRMT6, RIPOR3, HOXB4, ATP11B, HBS1L, PEX13, STARD8, ZDHHC15, NCAPD3, PSMD3, CASP4, ORC4, GDE1, CDC23, GJC1, IFITM10, PHKA1, CFAP68, CELSR2, CCDC125, FAM180A, KANK4, TYW3, ORC6, ANKDD1A,
KLHL20, CFL2, INSM2, STK26, RAD51D, TAF6, GAREM2, ATG5, IVD, NPVF, TCF7, ACBD7, PRR29, UBE2A, PALLD, HIC2, UNC5C, RASSF8, ZNF764, PRR15, AJUBA, MORN4, ATMIN, CISD2, ZBTB8B,
FLVCR1, PDS5B, WBP1L, ZDHHC7, RAD51AP1, MVB12B, STX11, ATP9A, GRIP1, RRAGD, NSD3, GIN1, SLC30A1, NCOA7, MTOR, MRPL35, OSGIN2, IFNAR2, DRAM1, NECAP1, GATA5, SPEN, TRUB1, PABPC4L, NAP1L1,
CARD18, ABHD13, CHRNA5, CTSA, MRPL52, DEGS1, CPEB3, CAMK2D, SNRNP48, ATAD1, TRIP11, SFMBT2, MINAR1, HMGN4, KLHL28, KIF2C, POU2F3, ADAT2, ZWINT, CEP85, CWF19L1, RBM15B, GOLGA6L10, DNM3, TEAD2,
GOLGA6L9, HMCN1, DNAJC5B, SLC26A7, NEK10, DENND4A, EIF2AK1, TRIM14, TMPRSS11D, IL24, TMEM263, UAP1, PUS7, SYNPO2L, VPS13A, GTPBP10, AKAP1, XKR4, FLI1, MRPL49, DDIT4L, PDE6H, CBFB, VAPA, PIP4K2A,
WWC1, SMU1, ZNF879, PPM1A

Gene list: hsa-miR-4718
Link: http://www.targetscan.org/cgi-bin/targetscan/vert_70/targetscan.cgi?mirg=hsa-miR-4718
